Gene set: HP_ABNORMAL_CIRCULATING_PHOSPHATE_ION_CONCENTRATION
Species: Homo sapiens
Database: MSigDB 2026.2.Hs, Human Phenotype Ontology
Description: Abnormal circulating phosphate ion concentration. Any deviation from the normal concentration of phosphate ion in the blood circulation. []
Exact source: HP:0100529

Members (67):
- CDC73 (cell division cycle 73)
- KL (klotho)
- CMPK2 (cytidine/uridine monophosphate kinase 2)
- TNFSF11 (TNF superfamily member 11)
- SAMD9 (sterile alpha motif domain containing 9)
- SLC2A2 (solute carrier family 2 member 2)
- ALDOB (aldolase, fructose-bisphosphate B)
- OSTM1 (osteoclastogenesis associated transmembrane protein 1)
- SLC34A3 (solute carrier family 34 member 3)
- CYP3A4 (cytochrome P450 family 3 subfamily A member 4)
- ATP6V1B1 (ATPase H+ transporting V1 subunit B1)
- CYP27B1 (cytochrome P450 family 27 subfamily B member 1)
- CACNA1S (calcium voltage-gated channel subunit alpha1 S)
- PTH1R (parathyroid hormone 1 receptor)
- OBSCN (obscurin, cytoskeletal calmodulin and titin-interacting RhoGEF)
- GNA11 (G protein subunit alpha 11)
- FBXO22 (F-box protein 22)
- SLC34A2 (solute carrier family 34 member 2)
- NDUFAF6 (NADH:ubiquinone oxidoreductase complex assembly factor 6)
- MEN1 (menin 1)
- OCRL (OCRL inositol polyphosphate-5-phosphatase)
- PHEX (phosphate regulating endopeptidase X-linked)
- INPPL1 (inositol polyphosphate phosphatase like 1)
- TNFRSF11B (TNF receptor superfamily member 11b)
- GATM (glycine amidinotransferase)
- MT-CO3 (mitochondrially encoded cytochrome c oxidase III)
- MIR140 (microRNA 140)
- GNAS-AS1 (GNAS antisense RNA 1)
- HNF4A (hepatocyte nuclear factor 4 alpha)
- CTNS (cystinosin, lysosomal cystine transporter)
- FGF23 (fibroblast growth factor 23)
- NHERF1 (NHERF family PDZ scaffold protein 1)
- CLCN7 (Cl-/H+ antiporter 7)
- HMGCS2 (3-hydroxy-3-methylglutaryl-CoA synthase 2)
- CYP2R1 (cytochrome P450 family 2 subfamily R member 1)
- LPIN1 (lipin 1)
- PRKAR1A (protein kinase cAMP-dependent type I regulatory subunit alpha)
- SLC34A1 (solute carrier family 34 member 1)
- TBCE (tubulin folding cofactor E)
- LRP6 (LDL receptor related protein 6)
- CASR (calcium sensing receptor)
- DMP1 (dentin matrix acidic phosphoprotein 1)
- AP2S1 (adaptor related protein complex 2 subunit sigma 1)
- ALPL (alkaline phosphatase, biomineralization associated)
- COL4A3 (collagen type IV alpha 3 chain)
- CLDN16 (claudin 16)
- GALNT3 (polypeptide N-acetylgalactosaminyltransferase 3)
- FAM111A (FAM111 trypsin like peptidase A)
- GNAS (GNAS complex locus)
- FAM20C (FAM20C golgi associated secretory pathway kinase)
- ENPP1 (ectonucleotide pyrophosphatase/phosphodiesterase 1)
- EHHADH (enoyl-CoA hydratase and 3-hydroxyacyl CoA dehydrogenase)
- PTH (parathyroid hormone)
- CCDC134 (coiled-coil domain containing 134)
- ANKH (ANKH inorganic pyrophosphate transport regulator)
- TRPS1 (transcriptional repressor GATA binding 1)
- GABRA3 (gamma-aminobutyric acid type A receptor subunit alpha3)
- STX16 (syntaxin 16)
- POLRMT (RNA polymerase mitochondrial)
- GCM2 (GCM transcription factor 2)
- MT-CO1 (mitochondrially encoded cytochrome c oxidase I)
- RYR1 (ryanodine receptor 1)
- VDR (vitamin D receptor)
- KCNJ18 (potassium inwardly rectifying channel subfamily J member 18)
- TCIRG1 (T cell immune regulator 1, ATPase H+ transporting V0 subunit a3)
- CLCN5 (Cl-/H+ antiporter 5)
- SNX10 (sorting nexin 10)
